Organism: Homo sapiens
Source: Probes & Drugs

Targets (9):
- EDA (ectodysplasin A): covalent
- MPPR: substrate; covalent
- CA4 (carbonic anhydrase 4): inhibitor; biochemical pActivity 4.84
- SLC16A7 (solute carrier family 16 member 7): cellular pActivity 4.1
- ICLR: inhibitor; covalent
- NANA: covalent
- DAPA: substrate; covalent
- ABAT (4-aminobutyrate aminotransferase): inhibitor
- KDGA: covalent

Compound: pyruvic acid
